hematopoietic stem cell differentiation
Macaca mulatta, Gene Ontology annotations

The process in which a relatively unspecialized cell acquires specialized features of a hematopoietic stem cell. A stem cell is a cell that retains the ability to divide and proliferate throughout life to provide progenitor cells that can differentiate into specialized cells.

Identifier: GO:0060218
Synonyms: haematopoietic stem cell differentiation; haemopoietic stem cell differentiation; hemopoietic stem cell differentiation
Parent terms: is a hematopoietic progenitor cell differentiation; is a stem cell differentiation
Aspect: biological process
Evidence codes: IEA electronic annotation

Genes annotated directly: involved in, IEA (8):
UFL1 MLLT3 SFRP1 SP7 HOXB4 TP53 BATF LMBR1L
